Organism: Rattus norvegicus
Source: Alliance of Genome Resources disease annotations
Evidence codes: IEA electronic annotation

Associated genes (1):
- Unc13d (unc-13 homolog D): implicated via orthology, IEA based on UNC13D (Hsa); IEA based on UNC13D (Hsa), Unc13d (Mmu)

Disease: familial hemophagocytic lymphohistiocytosis 3
A hemophagocytic lymphohistiocytosis that has material basis in a mutation of the UNC13D gene on chromosome 17q25.1.
Identifier: DOID:0110923
Synonyms: FHL3; HLH3; HPLH3; UNC13D-RELATED CONDITION
Parent terms: is a autosomal recessive disease; is a Familial Hemophagocytic Lymphohistiocytoses
